GO term: inner ear development
Species: Rattus norvegicus
Database: Gene Ontology annotations
Description: The process whose specific outcome is the progression of the inner ear over time, from its formation to the mature structure.
Identifier: GO:0048839
Parent terms: is a animal gross anatomical part developmental process; part of ear development
Child terms with annotated genes: inner ear morphogenesis (127); otolith development (15); inner ear receptor cell differentiation (87); semicircular canal development (12); otic vesicle development (14); cochlea development (71)
Aspect: biological process
Evidence codes: IBA biological aspect of ancestor; IEA electronic annotation; IEP expression pattern; ISO sequence orthology; ISS sequence or structural similarity

Genes annotated directly (20):
- Ror2 (receptor tyrosine kinase-like orphan receptor 2): involved in, IEA
- Pi4kb (phosphatidylinositol 4-kinase beta): involved in, ISS; IBA; ISO
- Sparc (secreted protein acidic and cysteine rich): involved in, IEP PMID:11335086
- Tgfb1 (transforming growth factor, beta 1): involved in, IEP PMID:16479080; IEA
- LOC100360522 (ribosomal protein P1-like): involved in, IEA
- Gjb2 (gap junction protein, beta 2): involved in, IEP PMID:10570462; IBA
- Tgfb2 (transforming growth factor, beta 2): involved in, IEP PMID:16479080; IEA; ISO
- Neurod1 (neuronal differentiation 1): involved in, ISS; ISO
- Tgfb3 (transforming growth factor, beta 3): involved in, IEP PMID:16479080; IEA
- Rplp1 (ribosomal protein lateral stalk subunit P1): involved in, IEA
- Eya4 (EYA transcriptional coactivator and phosphatase 4): involved in, IEP PMID:11159937
- Gjb6 (gap junction protein, beta 6): involved in, IEP PMID:10570462
- Slc25a27 (solute carrier family 25, member 27): involved in, IEP PMID:21397696
- Esrrb (estrogen-related receptor beta): involved in, ISS; ISO
- Pdgfra (platelet derived growth factor receptor alpha): involved in, IEP PMID:15267171
- Kcnq1 (potassium voltage-gated channel subfamily Q member 1): acts upstream of or within, ISO | involved in, ISS; ISO
- Nherf2 (NHERF family PDZ scaffold protein 2): involved in, IEP PMID:16160858
- Pdgfa (platelet derived growth factor subunit A): involved in, IEP PMID:15267171
- Pcdh15 (protocadherin related 15): acts upstream of or within, ISO | involved in, IEA
- Pdgfrb (platelet derived growth factor receptor beta): involved in, IEP PMID:15267171

Genes annotated directly: involved in, ISO (8):
- Jag1 (jagged canonical Notch ligand 1)
- Lhx3 (LIM homeobox 3)
- Msx1 (msh homeobox 1)
- Sox2 (SRY-box transcription factor 2)
- Mpv17 (mitochondrial inner membrane protein MPV17)
- Ptpn11 (protein tyrosine phosphatase, non-receptor type 11)
- Tifab (TIFA inhibitor)
- Hoxa1 (homeobox A1)

Genes annotated directly: acts upstream of or within, ISO (43):
Adgrv1, Anp32b, Atoh1, Atp2b2, Bdnf, Bmp2, Bmper, C1qb, C1qtnf5, Ccm2, Cdh23, Cdkn1b, Cebpd, Col2a1, Cxcl14, Cys1, Dll1, Duox2, Fgfr3, Frem2, Gli3, Grxcr1, Hoxa13, Hpca, Igf1,
Igfbp7, Lgr5, Lin7a, Lrp10, Maf, Mapkapk2, Mnda, Myo3a, Myo6, Myo7a, Phox2b, Plppr4, Pou3f4, Pou4f3, Prox1, RT1-A2, RT1-DMa, Shh

Genes annotated directly: involved in, IEA; ISO (4):
Stox1, Six1, Ror1, Neurog1

Further genes annotated to more specific terms (176):
Fgf9, Cthrc1, Otog, Wnt3a, Nox3, Aldh1a3, Tbx2, Bcr, Otx1, Dvl3, Dlx6, Frzb, Tbx3, Slc26a5, Pvalb, Lhfpl5, Musk, Ocm, Lrig3, Clrn2, Insig2, Insig1, Ush1c, Psap, Tbx1,
Pdzd7, Nr4a3, Otop1, Hey2, Gabrb2, Hes5, Alms1, Ush2a, Atg4b, Tprn, Ntrk3, Hey1, Sdc4, Tmie, Foxg1, Slc4a7, Mafb, Otogl, Cecr2, Ift20, Hes1, Dvl1, Itga8, Fgf3, Ankrd24,
Celsr1, Otx2, Bloc1s5, Vangl2, Wdpcp, Gfi1, Chd7, Rpgrip1l, Chrna9, Get1, Dicer1, Otol1, Mir96, Wnt1, Gata2, Clic5, Adam10, Fgfr1, Fgfr2, Bloc1s6, Ap3d1, Atg5, Tshr, Fzd3, Zeb1,
Myo15a, Ephb2, Six4, Sod1, Pls3, Ptk7, Cdh1, Scrib, Pax8, Slc17a8, Mcoln3, Ccna2, Prrx2, Pjvk, Ift88, Fgf8, Tmc1, Pax2, Slc44a4, Ripor2, Grxcr2, Nectin1, Foxi1, Notch1, Tfap2a,
Clrn1, Nectin3, Myo3b, Fgf10, Hesx1, Dlx5, Rest, Hpn, Gli2, Nherf1, Pafah1b1, Minar2, Gsdme, Atp8a2, Spry2, Jag2, Wnt5a, Ptprq, Ttc39c, Rac1, Tcap, Triobp, Epha4, Hmx3, Col11a1,
Efna2, Strc, Sobp, Tecta, Tbx18, Atp6v1b1, Hmx2, Opa1, Elmod3, Oc90, Fgf20, Grhl3, Gabra5, Diaph3, Ush1g, Cux1, Calb1, Ttc8, Gbx2, Kcnma1, Atp8b1, Bmp4, Tsku, Eya1, Rbpj,
Fzd2, Slc30a4, Otof, Lrig1, Kcnq4, Fzd6, Dchs1, Ntn1, Kcnk3, Slitrk6, Sox9, Prrx1, Trip11, Abr, Pls1, Gabrb3, Fat4, Whrn, Mcm2, Gata3, Naglu, Dvl2, Mks1, Ift27, Kif3a,
Kcnk2
